Organism: Homo sapiens
Source: Enrichr library Rare Diseases AutoRIF ARCHS4 Predictions
Set type: genes associated with a disease
Resource: https://amp.pharm.mssm.edu/geneshot/

Genes (200):
ABCD1, ACSL1, ADA2, ADORA2A, AMPD3, ANXA11, AP5B1, APOBR, ARAP1, ARHGAP27, ARHGEF11, ARHGEF2, ARRB2, BCL3, C1QA, C1QC, C3AR1, CASP5, CCR1, CCR5, CCRL2, CD14, CD163, CD274, CD4,
CD40, CD68, CEBPB, CH507-9B2.1, CHMP4B, CMPK2, CREG1, CSF1R, CSK, CTSB, CTSD, CTSH, CTSS, CTSZ, CXCL16, CYBA, CYTH1, CYTH4, DHX58, DTX3L, EFHD2, EHBP1L1, EHD1, ELF4, ELL,
EMILIN2, EPSTI1, FCGRT, FMNL1, FTL, GAA, GAK, GBP2, GMIP, GNAI2, GPR132, GPR84, GRAMD1A, GRINA, GRN, HCK, HCLS1, HELZ2, HLA-A, HLA-B, HLA-E, ICAM1, IFI30, IFI35, IFIH1,
IFIT3, IFNGR2, IL10RA, IL1RN, IL27, IL4R, IRF1, IRF5, IRF7, IRF9, ISY1-RAB43, ITGAX, KLF13, LAMP1, LAP3, LAPTM5, LGALS9, LILRB1, LILRB2, LILRB3, LILRB4, LITAF, LRP10, LYN, MAN2B1,
MAPKAPK2, METRNL, MGAT1, MMP19, MOB3C, MSC, MVP, MX2, MYO1G, MYO9B, NADK, NCF1, NCF2, NFKB1, NFKB2, NFKBIE, NINJ1, NLRC5, NOD2, NPL, NUCB1, OAS1, OAS2, OASL, OGFR,
OSCAR, PARP10, PARP12, PARP14, PFKFB3, PIK3AP1, PIK3R5, PILRA, PIM3, PLAUR, PLEKHM2, PLEKHO1, PLEKHO2, PML, PPP1R18, PRKCD, PSAP, PTPN1, RAB35, RAB7B, RAPGEF1, RELB, RHOG, RIPK1, RNF19B,
RPS6KA1, SBNO2, SECTM1, SH3BP1, SIGLEC1, SIGLEC9, SIRPA, SLAMF7, SLC15A3, SLC2A6, SLC43A2, SOCS1, SOCS3, SPHK1, SPI1, SQOR, SRC, STAB1, STAT5A, STAT6, STK40, STX11, STXBP2, SUN2, SUSD6,
TAP1, TCIRG1, TEP1, TFEB, TGFB1, THEMIS2, TICAM1, TLR2, TLR8, TMBIM1, TMEM127, TNFAIP2, TNFRSF14, TNFRSF1B, TNIP1, TOM1, TRAF1, TRIM25, TYMP, TYROBP, UNC93B1, VASP, VAV1, ZC3H12A, ZNFX1

Gene set: Measles
